# cell-substrate adhesion

Organism: Candida tropicalis MYA-3404
Source: Gene Ontology annotations
Aspect: biological process
Evidence codes: IEA electronic annotation

The attachment of a cell to the underlying substrate via adhesion molecules.

Genes annotated directly: acts upstream of or within, IEA (7):
INT1, SSU81, PHR1, XOG1, STE2, MP65, PMT1

Further genes annotated to more specific terms (33):
- AAH1 (adenine deaminase)
- ACE2 (DNA-binding transcription factor)
- ADA2 (chromatin-binding transcription regulator)
- AHR1 (Zn(II)2Cys6 transcription factor AHR1)
- ALS6 (Als6p)
- BCR1 (transcription factor BCR1)
- CTRG_00168 (putative methyltransferase)
- CTRG_00478 (uncharacterized protein)
- CTRG_01910 (uncharacterized protein)
- CTRG_02229 (uncharacterized protein)
- CTRG_02558 (uncharacterized protein)
- CTRG_02805 (phosphatidylglycerol phospholipase)
- CTRG_03745 (uncharacterized protein)
- CUP5 (H(+)-transporting V0 sector ATPase subunit c)
- CYR1 (adenylate cyclase)
- DSE1 (Dse1p)
- GPD1 (glycerol-3-phosphate dehydrogenase (NAD(+)))
- HAP2 (Hap2p)
- HAP31 (Hap31p)
- HAP5 (Hap5p)
- MNT1 (alpha-1,2-mannosyltransferase KTR1)
- MNT2 (alpha-1,2-mannosyltransferase KRE2)
- NPT1 (nicotinate phosphoribosyltransferase)
- PDE2 (3',5'-cyclic-nucleotide phosphodiesterase)
- PGA1 (Pga1p)
- RAS1 (Ras family GTPase)
- RBT5 (Rbt5p)
- RHR2 (glycerol-1-phosphatase)
- SFP1 (zinc-coordinating transcription factor)
- TDH3 (glyceraldehyde-3-phosphate dehydrogenase (phosphorylating))
- TPK2 (cAMP-dependent protein kinase catalytic subunit)
- VMA11 (H(+)-transporting V0 sector ATPase subunit c')
- VMA4 (H(+)-transporting V1 sector ATPase subunit E)

Identifier: GO:0031589
Parent terms: is a cell adhesion
Child terms with annotated genes: cell-matrix adhesion (3); cell-abiotic substrate adhesion (13); cell adhesion involved in biofilm formation (24)
